X-linked congenital bilateral absence of vas deferens
Mus musculus, Alliance of Genome Resources disease annotations

A congenital bilateral absence of vas deferens that has material basis in mutation in the ADGRG2 gene on chromosome Xp22.13.

Identifier: DOID:0111863
Synonyms: ADGRG2-RELATED CONDITION; CBAVDX; congenital bilateral aplasia of vas deferens, X-linked
Parent terms: is a congenital bilateral absence of vas deferens
Evidence codes: IEA electronic annotation

Associated genes (1):
- Adgrg2 (adhesion G protein-coupled receptor G2): implicated via orthology, IEA based on ADGRG2 (Hsa)
